GO term: pericardium morphogenesis
Species: Rattus norvegicus
Database: Gene Ontology annotations
Description: The process in which the anatomical structure of the pericardium is generated and organized.
Identifier: GO:0003344
Parent terms: is a morphogenesis of an epithelial sheet; is a embryonic morphogenesis; part of pericardium development
Child terms with annotated genes: proepicardium cell migration involved in pericardium morphogenesis (1)
Aspect: biological process
Evidence codes: IEA electronic annotation; ISO sequence orthology

Genes annotated directly (4):
- Dll4 (delta like canonical Notch ligand 4): involved in, ISO
- Lrp6 (LDL receptor related protein 6): acts upstream of or within, ISO
- Sos1 (SOS Ras/Rac guanine nucleotide exchange factor 1): acts upstream of or within, ISO
- Wnt5a (Wnt family member 5A): acts upstream of or within, ISO

Genes annotated directly: involved in, IEA; ISO (4):
Notch1 Bmp7 Tbx20 Bmp5

Further genes annotated to more specific terms (1):
- Flrt3 (fibronectin leucine rich transmembrane protein 3)
